Pathway: PID_HIF1A_PATHWAY
Species: Rattus norvegicus
Database: MSigDB C2, Enrichment Map gene sets
Note: members projected from human orthologs

Genes (18):
- Hif3a (hypoxia inducible factor 3 subunit alpha)
- Hif1an (hypoxia inducible factor 1 subunit alpha inhibitor)
- Rbx1 (ring-box 1)
- Rack1 (receptor for activated C kinase 1)
- Egln1 (egl-9 family hypoxia-inducible factor 1)
- Cops5 (COP9 signalosome subunit 5)
- Naa10 (N(alpha)-acetyltransferase 10, NatA catalytic subunit)
- Hif1a (hypoxia inducible factor 1 subunit alpha)
- Cul2 (cullin 2)
- Eloc (elongin C)
- Vhl (von Hippel-Lindau tumor suppressor)
- Egln3 (egl-9 family hypoxia-inducible factor 3)
- Cdkn2a (cyclin-dependent kinase inhibitor 2A)
- Arnt (aryl hydrocarbon receptor nuclear translocator)
- Os9 (OS9, endoplasmic reticulum lectin)
- Egln2 (egl-9 family hypoxia-inducible factor 2)
- Hsp90aa1 (heat shock protein 90 alpha family class A member 1)
- Tp53 (tumor protein p53)
